PHKG2 IDG kinase ARCHS4 coexpression
Homo sapiens, Enrichr library ARCHS4 IDG Coexp

Set type: genes whose expression correlates most with the named gene across public RNA-seq samples
Resource: http://amp.pharm.mssm.edu/archs4

Genes (299):
A1BG, ABCB9, AC007040.11, AC074367.1, ACBD4, ACTBP7, ADAM1A, ADHFE1, ALDH16A1, ALG1, AMD1P4, AMY1A, ANKMY1, ANKRD13D, ANKS3, AP000619.5, AP002381.2, AP1G2, APRT, ARL11, ARRDC1, ATAD3B, ATP1A4, ATP5MC2P3, BIN2,
BMS1P12, BRICD5, C12orf43, C19orf25, C21orf58, C2CD3, C3orf70, C5AR2, CARD9, CATIP, CATSPERG, CC2D1A, CCDC120, CCDC159, CCDC32, CD53, CD74, CDK10, CDK2AP2, CDK5RAP3, CEACAM4, CEP89, CFAP92, CH17-5A7.1, CHPF2,
CHTOP, CIB1, CIMIP2A, CLC, CLEC10A, CLN3, CNPY3, COQ4, CORO7, CRACR2A, CTC-281F24.3, CTC-448F2.6, CTC-543D15.1, CWC25, CYBA, CYBC1, DEF6, DHRS1, DNAAF6, DNAJC4, DOCK8-AS1, DPH1, EEF1A1P15, EIF4A1P8, EME2,
F2RL3, FAM86EP, FASTKD5, FCAR, FCHO1, FER1L5, FGD2, FLJ42102, FLT3, FLYWCH1, GALNT18, GEMIN7, GFRA2, GHRL, GTF2F2P1, GTF2IP7, GTF2IRD2, HCAR1, HLA-DMA, HLA-DPA1, HLA-DPB1, HLA-DQB1, HLA-DRB1, HLA-DRB3, HSH2D,
HYPK, IFFO1, IFITM2, IGHEP2, IL13, IL16, IL27RA, IL4, IL5, INTS11, IQCC, IZUMO2, JOSD1, LCOR, LGALS2, LIMD2, LL0XNC01-16G2.1, LRCH4, LRTOMT, LSP1, LTB4R, LY6G5B, LYG1, LYRM4, MAP4K1,
MCRIP2, MEIOC, METTL21A, METTL26, MICOS13, MIF4GD, MR1, MRI1, MRNIP, MROH5, MRPS12, MRPS25, MXD3, NAAA, NAP1L6P, NBR2, NDUFAF1, NEK5, NF1P8, NICN1, NIT2, NMNAT1, NOXA1, NUDT16L1, NUDT22,
NUPR2, OAS1, OAZ3, OGFOD2, OPA3, ORAI2, OXLD1, P2RX4, P2RX5-TAX1BP3, PARVG, PAXX, PCBP2P1, PCDH19, PCED1A, PDZD7, PEAK3, PHYKPL, PI4KAP1, PI4KAP2, PIDD1, PILRB, PLD4, PLEKHM1P1, POLL, POLR2J2,
POLR2J3, POU6F1, PRAM1, PROSER3, PSMA7, PSMB9, PSMD9, PSME2, PSMF1, PSTPIP1, PUS1, PYCARD, RAB37, RABEP2, RAD51C, RAD9A, RASSF1, RBM5, RGS19, RHEX, RHOG, RHPN1, RILPL2, RINL, RMND5B,
RNASET2, RNF126, RP11-15G8.1, RP11-208P4.1, RP11-252A24.2, RP11-524C21.1, RP11-574K11.31, RP11-697N18.3, RP4-583P15.15, RPL21P135, RPS6KB2, RPSAP11, RRP7A, SAP25, SCAMP4, SCAND1, SCIMP, SCLY, SCNM1, SDR39U1, SELENOO, SFXN2, SH2D3C, SHARPIN, SHKBP1,
SIGLEC10, SLC12A9, SLC25A24P2, SLC25A35, SLC25A45, SLC25A5P4, SLC30A2, SLC41A3, SLC50A1, SLC66A2, SLC71A3P, SMDT1, SNF8, SPACA6, SPATA33, SPDYE3, SPN, SPNS1, SPSB3, STAG3L2, STAG3L3, STXBP2, SYTL1, TBX6, TECR,
TEDC1, TEN1, TEN1-CDK3, TIPE1, TLCD2, TMEM175, TMEM191A, TMEM198B, TMEM229B, TMEM80, TP53I13, TRABD, TRAPPC5, TRAPPC6A, TRAV1-2, TRBV4-2, TRIM73, TSC22D3, TSLIG3C, TSPAN10, TTC6, TTLL3, UACA, VENTX, VN1R2,
VPS9D1, WDR13, WDR45BP1, WDR73, WDR83, WDR90, XRCC3, YDJC, YPEL3, ZBTB48, ZDHHC24, ZFTRAF1, ZNF101, ZNF182, ZNF467, ZNF497, ZNF544, ZNF552, ZNF575, ZNF580, ZNF641, ZNF665, ZNF716, ZNF783
